negative regulation of neuron differentiation (GO:0045665)
Drosophila melanogaster, FlyEnrichr library GO Biological Process GeneRIF

Set type: genes linked to the term through PubMed papers that mention both

Genes (27):
ato BEAF-32 brat BRWD3 chinmo dan danr dpp EcR eya Gem3 hb Hira hpo Khc klu kon lov myo numb pav PlexA Rab11 Rap1 svp
wg yem
